Ferroptosis suppressors, FerrDb: gene and evidence
Organism: Homo sapiens
Each line gives the evidence, then the gene.

The interaction between p62 and Keap1 increased following erastin and sorafenib treatment. Knockdown of p62 suppressed NRF2 expression and promoted growth inhibition with increased ferroptotic events including GSH depletion, lipid ROS production, and an increase of iron levels [SQSTM1 inhibits KEAP1, KEAP1 inhibits NFE2L2, NFE2L2 inhibits Ferroptosis; validated; PMID 26403645] Inhibition of the p62 gene significantly reduced cell viability and increased cellular lipid ROS levels in HN3R cells; this was reversed by treatment with ferrostatin-1, a ferroptosis inducer [SQSTM1 promotes NFE2L2, NFE2L2 promotes FTH1, FTH1 inhibits Ferroptosis, NFE2L2 promotes FPN, FPN inhibits Ferroptosis, NFE2L2 promotes HO-1, HO-1 inhibits Ferroptosis; validated; PMID 30339884] Taken together, our results indicated that high p62 expression protects SH-SY5Y cells against 6-OHDA-induced ferroptosis [(SQSTM1/Keap1) promotes Nrf2, Nrf2 inhibits Ferroptosis, (SQSTM1/Keap1) promotes HO-1, HO-1 inhibits Ferroptosis; validated; PMID 32770451] SQSTM1 inhibited ferroptosis by directly interacting with VDR through its NR box motif [SQSTM1 inhibits Ferroptosis; validated; PMID 38996820] -> SQSTM1
Knockdown of p62, quinone oxidoreductase‐1, heme oxygenase‐1, and ferritin heavy chain‐1 by RNA interference in HCC cells promoted ferroptosis in response to erastin and sorafenib [NQO1 inhibits Ferroptosis; validated; PMID 26403645] NQO1 KO abolishes the protective effect of tanshinone IIA against ferroptosis [NQO1 inhibits Ferroptosis; validated; PMID 36319062] -> NQO1
Knockdown of p62, quinone oxidoreductase‐1, heme oxygenase‐1, and ferritin heavy chain‐1 by RNA interference in HCC cells promoted ferroptosis in response to erastin and sorafenib [HMOX1 inhibits Ferroptosis; validated; PMID 26403645] Demonsrates antiferroptotic role. HO-1 deficiency promotes erastin-induced ferroptosis [HMOX1 inhibits Ferroptosis; validated; PMID 28515173] WT MEFs became more sensitive to ferroptosis by knockdown of Hmox1 than cells with control knockdown (Figs. S5D, S6D, and S7D) [HMOX1 inhibits Ferroptosis; validated; PMID 31740582] Knockdown of PRDX1, PRDX2, PRDX4, PRDX6 or HO-1 in HSCs, to varying extent, elevated cellular ROS levels and induced ferroptosis [HMOX1 inhibits Ferroptosis; validated; PMID 35646542] HO-1 suppresses ferroptosis by inhibiting the NF-κB pathway in vivo and in vitro [HMOX1 inhibits (NF-κB), (NF-κB) promotes Ferroptosis; validated; PMID 37422643] HMOX-1 or USP7 overexpression promoted motor function recovery, ameliorated spinal cord damage, increased NeuN expression, and blocked the occurrence of ferroptosis in SCI rat models [HMOX1 inhibits Ferroptosis; validated; PMID 37257587] Inhibition of NRF2 or HO-1 Enhances the Sensitivity of OSCC Cells to DSF/Cu-Induced Ferroptosis [HMOX1 inhibits Ferroptosis; validated; PMID 37286868] Silencing lnc-HMOX1 aggravates the ferroptotic injury of RIR in vitro [HMOX1 inhibits Ferroptosis; validated; PMID 38583746] HO-1 deficiency may exacerbate cobalt-induced ferroptosis [HMOX1 inhibits Ferroptosis; deduced; PMID 39047545] -> HMOX1
Knockdown of p62, quinone oxidoreductase‐1, heme oxygenase‐1, and ferritin heavy chain‐1 by RNA interference in HCC cells promoted ferroptosis in response to erastin and sorafenib [FTH1 inhibits Ferroptosis; validated; PMID 26403645] FTH reconstituted cells exhibited the reduced lipid peroxides content and restored the DHA-induced ferroptosis [FTH1 inhibits Lipid ROS, Lipid ROS promotes Ferroptosis; validated; PMID 30557609] FTH1 Inhibits Ferroptosis Through Ferritinophagy in the 6-OHDA Model of Parkinson's Disease [FTH1 inhibits Ferroptosis; validated; PMID 32959272] FTH expression endows HCC cells specifically resistant to ferroptosis [FTH1 inhibits Ferroptosis; validated; PMID 34965856] Meanwhile, we also showed that apoferritin prevented MPTP-induced ferroptosis effectively by inhibiting the up-regulation of long-chain acyl-CoA synthetase 4 (ACSL4) and the down-regulation of ferroptosis suppressor protein 1 (FSP1) [FTH1 inhibits ACSL4, ACSL4 promotes Ferroptosis; validated; PMID 33997705] The expression levels of DPP4, FTH1, FER-1, FTL, CoQ10, NRF2 and other genes that inhibit ferroptosis were significantly down-regulated [FTH1 inhibits Ferroptosis; deduced; PMID 35919817] FTH inhibits ferroptosis by chelating intracellular Fe‍2+ and suppressing lipid peroxidation [FTH1 inhibits Ferroptosis; validated; PMID 35903602] Collectively these data indicate that loss of FtH1 worsens ferroptosis and exacerbates proximal tubular epithelial cell injury in settings of glomerulonephritis [FTH1 promotes GPX4, GPX4 inhibits Ferroptosis, FTH1 inhibits ACSL4, ACSL4  promotes  Ferroptosis; validated; PMID 36566913] Ferritin confers protection against iron-mediated neurotoxicity and ferroptosis through iron chelating mechanisms in MPP+-induced MES23.5 dopaminergic cells [FTH1 inhibits Ferroptosis; deduced; PMID 36395957] Degradation of ferritin FTH1 leads to higher ferroptosis sensitivity in DDP-resistant ovarian cancer cells [FTH1 inhibits Ferroptosis; validated; PMID 37011414] -> FTH1
MUC1-C (C-terminal subunit) blocks erastin-induced ferroptosis and induces increases in GSH [MUC1 promotes System Xc-, System Xc- promotes GSH, GSH inhibits Ferroptosis; validated; PMID 26930718] Inhibiting MUC1 Triggered Ferroptosis through the GSK3β/Keap1-Nrf2-GPX4 Pathway [MUC1 promotes GSK3β phosphorylation, GSK3β phosphorylation promotes NRF2, NRF2 promotes GPX4, GPX4 inhibits Ferroptosis; validated; PMID 35910848] -> MUC1
Required for in vitro cell survival because of its role in protecting cells from ferroptosis [SLC3A2 promotes System Xc-, System Xc- inhibits Ferroptosis; validated; PMID 26945935] Western blot results showed that the expression of ferroptosis inhibitor protein GPX4, FTH1, 4F2hc, SLC11A2, SLC7A11 decreased significantly after mBOs was treated with Rotenone [SLC3A2 inhibits Ferroptosis; deduced; PMID 35919817] SLC3A2 inhibits ferroptosis in laryngeal carcinoma via mTOR pathway [SLC3A2 inhibits mTOR, mTOR promotes Ferroptosis; validated; PMID 35057861] ERVW-1 induces ferroptosis by downregulating the expression of GPX4 and SLC3A2 [SLC3A2 inhibits Ferroptosis; validated; PMID 37690733] Knockdown of SLC3A2 (gene name of 4F2hc) or blocking the N-glycosylation of 4F2hc potentiates ferroptosis sensitization of PDAC cells by impairing the activity of system Xc–manifested by a marked decrease in intracellular glutathione [SLC3A2 inhibits Ferroptosis; validated; PMID 37479744] -> SLC3A2
A negative regulator of ferroptosis in HCC cells. Knockdown of MT‐1G by RNA interference increases glutathione depletion and lipid peroxidation, which contributes to sorafenib‐induced ferroptosis [MT1G inhibits Ferroptosis; validated; PMID 27015352] Upregulation of Metallothionein 1 G (MT1G) Negatively Regulates Ferroptosis in Clear Cell Renal Cell Carcinoma by Reducing Glutathione Consumption [MT1G inhibits Ferroptosis; deduced; PMID 36204178] MT1 deficiency aggravates α-syn PFF-induced iron deposition and ferroptosis [MT1G promotes Sirt1, Sirt1 promotes Nrf2 promotes Ho-1, Ho-1 promotes Gpx4, Gpx4 inhibits Ferroptosis, MT1 promotes Fth1, Fth1 inhibits Ferroptosis; deduced; PMID 38488331] -> MT1G
Involved in siramesine and lapatinib-induced ferroptotic cell death. Its expression is decreased after treatment with siramesine alone or in combination with lapatinib. Overexpression FPN resulted in decreased ROS and cell death whereas knockdown of FPN increased cell death after siramesine and lapatinib treatment [SLC40A1 inhibits Lipid ROS, Lipid ROS promotes Ferroptosis; validated; PMID 27441659] Overexpression of Fpn inhibited ferroptosis [SLC40A1 inhibits Lipid ROS, Lipid ROS promotes Ferroptosis; validated; PMID 29436589] A negative regulator of ferroptosis by reducing intracellular iron concentration. Knockdown accelerates erastin-induced ferroptosis [SLC40A1 inhibits Lipid ROS, Lipid ROS promotes Ferroptosis; validated; PMID 29949159] The expression levels of DPP4, FTH1, FER-1, FTL, CoQ10, NRF2 and other genes that inhibit ferroptosis were significantly down-regulated [SLC40A1 inhibits Ferroptosis; deduced; PMID 35919817] Ferroportin silencing increases the labile iron pool and exacerbates RSL3-triggered lipid ROS and ferroptosis in human macrophages [SLC40A1 inhibits Ferroptosis; validated; PMID 35853860] Taken together, our data demonstrating increased sensitivity of FPN knockdown HESC and SW71 cells to erastin and increased sensitivity of trophoblasts to iron overload under ferroptotic stress support the hypothesis that FPN protects against ferroptosis during pregnancy [SLC40A1 inhibits Ferroptosis; validated; PMID 37890398] -> SLC40A1
Genetic inhibition of CISD1 contributes to erastin-induced ferroptosis. Stabilization of the iron sulfur cluster of CISD1 inhibits ferroptosis [CISD1 inhibits Mitochondrial lipid ROS, Mitochondrial lipid ROS promotes Ferroptosis; validated; PMID 27510639] -> CISD1
Inhibits erastin-induced ferroptosis. Plays a novel role in the negative regulation of ferroptosis [FANCD2 inhibits Ferroptosis; validated; PMID 27773819] FANCD2 inhibits ferroptosis by regulating the JAK2/STAT3 pathway in osteosarcoma [FANCD2 promotes JAK2, JAK2 promotes STAT3, STAT3 inhibits Ferroptosis; validated; PMID 36814203] Loss of FANCD2 sensitizes SHH-MB cells to IR through inducing ferroptosis [FANCD2 inhibits DMT1, DMT1 promotes Ferroptosis, FANCD2 promotes GPX4, GPX4 inhibits Ferroptosis; validated; PMID 38229567] -> FANCD2
Overexpression significantly inhibited erastin-induced ferroptosis [FTMT inhibits Labile iron pool, Labile iron pool promotes Ferroptosis; validated; PMID 28066232] FTMT and ferritin heavy chain (FTH) cooperated to protect macrophages from RSL-3-induced ferroptosis under hypoxia as this form of cell death is linked to iron metabolism. In hypoxic macrophages either FTMT or FTH was sufficient to pro_x0002_tect from ferroptosis [FTMT inhibits Ferroptosis; validated; PMID 32810738] Overexpression of FtMt reduced osteoblastic ferroptosis under high glucose condition while silent FtMt induced mitophagy through ROS / PINK1/Parkin pathway [FTMT inhibits Lipid ROS, Lipid ROS promotes Ferroptosis; validated; PMID 33594527] FtMt deletion aggravates cerebral I/R-induced ferroptosis [FTMT promotes GPX4, GPX4 inhibits Ferroptosis, FTMT promotes GSH, GSH inhibits Ferroptosis, FTMT inhibits Lipid ROS, Lipid ROS promotes Ferroptosis, FTMT promotes FPN1, FPN1 inhibits Fe2, Fe2 promotes Ferroptosis; validated; PMID 33953171] Ferritin confers protection against iron-mediated neurotoxicity and ferroptosis through iron chelating mechanisms in MPP+-induced MES23.5 dopaminergic cells [FTMT inhibits Ferroptosis; deduced; PMID 36395957] -> FTMT
Negatively regulates ferroptosis. Suppression of HSPA5 expression increased erastin-induced death. Overexpressed HSPA5 inhibited erastin-induced ferroptotic cell death [HSPA5 promotes GPX4, GPX4 inhibits Lipid ROS, Lipid ROS promotes Ferroptosis; validated; PMID 28130223] Knockdown of GRP78 enhanced artesunate-induced ferroptosis of pancreatic cancer cells [GRP78 inhibits Lipid ROS, Lipid ROS promotes Ferroptosis; validated; PMID 31456633] Serves as a negative regulator of DHA-induced ferroptosis [HSPA5 promotes GPX4, GPX4 inhibits Ferroptosis; predicted; PMID 31519193] Knockdown of HSPA5 reverses the inhibitory effect of knockdown of SND1 on ferroptosis in IL-1β-treated primary chondrocytes [HSPA5 promotes GPX4, GPX4 inhibits Ferroptosis; validated; PMID 35320827] HSPA5 repressed ferroptosis to promote colorectal cancer development by maintaining GPX4 stability [HSPA5 promotes GPX4, GPX4 inhibits Ferroptosis; validated; PMID 35723198] Moreover, we found that HSPA5 could inhibit the process of ferroptosis through the P53/SLC7A11/GPX4 pathway [HSPA5 inhibits P53, P53 inhibits (SLC7A11/GPX4), (SLC7A11/GPX4) inhibits Ferroptosis; validated; PMID 36982218] Inhibition of HSP70 activates the ferroptosis pathway [HSPA5 promotes HIF-1α, HIF-1α inhibits Ferroptosis; deduced; PMID 37948404] -> HSPA5
Inhibition of ATF4 expression increased erastin-induced cell death. ATF4 results in the induction of HSPA5, which in turn protects against GPX4 protein degradation and subsequent ferroptosis [ATF4 promotes HSPA5, HSPA5 promotes GPX4, GPX4 inhibits Lipid ROS, Lipid ROS promotes Ferroptosis; validated; PMID 28130223] ATF4 expression induces acquired cell death resistance. ATF4 knockdown renders cells susceptible for ferroptosis [ATF4 promotes xCT, xCT inhibits Lipid ROS, Lipid ROS promotes Ferroptosis; validated; PMID 28553953] ATF4 protects against sorafenib-induced cardiotoxicity by suppressing ferroptosis [ATF4 promotes SLC7A11, SLC7A11 inhibits Ferroptosis; validated; PMID 35724508] Similarly, depletion of Atf4 or Dele1 increased the vulnerability of Cox10−/− cells for erastin-induced ferroptosis [ATF4 promotes GPX4, GPX4 inhibits Ferroptosis; deduced; PMID 36113464] Supporting this notion, silencing ATF4 sensitizes ferroptosis upon cysteine starvation [ATF4 inhibits Ferroptosis; validated; PMID 37647899] After ATF4 knockdown, the xCT mRNA and protein levels decreased (Fig. 5i–l), indicating that ATF4 promotes xCT expression in EESCs to resist ferroptosis caused by iron overload [ATF4 promotes xCT, xCT inhibits Ferroptosis; validated; PMID 38113413] Inhibition of ATF4 promotes the sensitivity of DSF/Cu-induced ferroptosis [ATF4 inhibits Ferroptosis; validated; PMID 38150993] ATF4 deficiency potentiates stress-induced ferroptosis and liver tumorigenesis [ATF4 promotes SLC7A11, SLC7A11 inhibits Ferroptosis; validated; PMID 36996941] Overexpression of ATF4 Inhibits Ferroptosis to Alleviate Anxiety Disorders by Activating the TGF-β Signaling Pathway [ATF4 inhibits Ferroptosis; validated; PMID 39430656] -> ATF4
Inhibits ferroptosis in human colorectal cancer (CRC) cells. Loss of TP53 restored erastin sensitivity. Inhibits cell death induction by erastin in human CRC cells [TP53 promotes Nucleus DPP4, Nucleus DPP4 promotes SLC7A11, SLC7A11 inhibits Ferroptosis; validated; PMID 28813679] p53 stabilization suppresses ferroptosis. p53 suppresses metabolic stress-induced ferroptosis [TP53 promotes CDKN1A, CDKN1A promotes GSH, GSH inhibits Lipid ROS, Lipid ROS promotes Ferroptosis; validated; PMID 29346757] These findings indicate that p53 functions as a ferroptosis suppressor and IRF8 represses p53 to maintain tumor cell sensitivity to intrinsic ferroptosis [TP53 inhibits Ferroptosis; validated; PMID 36672246] Mechanistically, we found that the induction of p53 deacetylation, owing to either the SRT1720-induced activation of deacetylase sirtuin 1 or the triple mutation of p53, inhibited ferroptosis and alleviated renal fibrosis caused by CaOx crystals [TP53 inhibits SLC7A11, SLC7A11 inhibits GPX4, GPX4 inhibits Ferroptosis; validated; PMID 37236026] Mutant p53 protects triple-negative breast adenocarcinomas from ferroptosis in vivo [TP53 promotes NRF2, NRF2 inhibits Ferroptosis; validated; PMID 38354236] -> TP53
LSH inhibits ferroptosis by decreasing the intracellular levels of iron and lipid ROS [HELLS promotes GLUT1, HELLS promotes SCD, HELLS promotes FADS2, GLUT1 inhibits Ferroptosis, SCD inhibits Ferroptosis, FADS2 inhibits Ferroptosis; validated; PMID 28900510] LSH is essential to inhibit erastin-induced ferroptosis in CRC cells [HELLS promotes CYP24A1, CYP24A1 inhibits Ferroptosis; validated; PMID 37414755] -> HELLS
Depletion of the SCD1 and FADS2 metabolic genes induces ferroptosis [SCD inhibits Ferroptosis; validated; PMID 28900510] Inhibition of SCD1 induces ferroptotic cell death. Expression of SCD1 protects cells from ferroptosis [SCD promotes CoQ10, CoQ10 inhibits Ferroptosis; validated; PMID 31270077] Genetic and Pharmacological Inhibition of SCD1 Prevents the Growth of STK11/KEAP1 Co-mutant Cells and Sensitizes Those Cells to Ferroptosis Induction [SCD inhibits Ferroptosis; validated; PMID 33264619] Collectively, this study demonstrated that SCD1 could promote tumor growth of gastric cancer cells and protect them from ferroptotic cell death [SCD promotes SLC7A11, SLC7A11 inhibits Ferroptosis, SCD promotes GPX4, GPX4 inhibits Ferroptosis; validated; PMID 32726752] Mechanistically, SCD1 leads to fatty acid (FA) desaturation and FABP4 derived from TEM enhances lipid droplet (LD) in cancer cells, which cooperatively protect from oxidative stress-induced ferroptosis [SCD inhibits Ferroptosis; validated; PMID 34030117] The effects of agrimonolide on proliferation, invasion, and induction of apoptosis and ferroptosis were attenuated by SCD1 overexpression in A2780 and SKOV-3 cells [SCD1 promotes SLC7A11, SLC7A11 promotes GPX4, GPX4 inhibits Ferroptosis; validated; PMID 35526323] Inhibition of SCD1/FADS2 promotes ferroptosis in ascites-derived OvCa cells [SCD promotes GPX4, GPX4 inhibits Ferroptosis; validated; PMID 35547771] Inhibiting SCD expression by IGF1R during lorlatinib therapy sensitizes melanoma to ferroptosis [SCD inhibits Ferroptosis; validated; PMID 36889082] SCD1 deficiency exacerbates osteoarthritis by inducing ferroptosis in chondrocytes [SCD promotes PPARG, PPARG inhibits Ferroptosis; validated; PMID 36923091] SCD1 promotes the stemness of gastric cancer stem cells by inhibiting ferroptosis through the SQLE/cholesterol/mTOR signalling pathway [SCD1 promotes SQLE, SQLE promotes mTOR, mTOR inhibits Ferroptosis; validated; PMID 38972654] -> SCD
Depletion of the SCD1 and FADS2 metabolic genes induces ferroptosis [FADS2 inhibits Ferroptosis; validated; PMID 28900510] Inhibition of SCD1/FADS2 promotes ferroptosis in ascites-derived OvCa cells [FADS2 promotes GPX4, GPX4 inhibits Ferroptosis; validated; PMID 35547771] -> FADS2
Src-STAT3 activation renders the cell unable to undergo to ferroptosis. Src inhibition decreased cell viability significantly, and that loss of viability was rescued by ferroptosis inhibitors [SRC promotes STAT3, STAT3 inhibits ACSL4, ACSL4 promotes Ferroptosis; validated; PMID 28972104] Src tyrosine kinase, a central hub on which deregulated receptor tyrosine kinase signaling converge in cancer, leads to the stabilization and activation of NRF2 pathway, thus promoting resistance to ionizing radiation-induced ferroptosis [SRC promotes p62, p62 inhibits KEAP1, KEAP1 inhibits NRF2, NRF2 inhibits Ferroptosis; validated; PMID 37879937] -> SRC
Src-STAT3 activation renders the cell unable to undergo to ferroptosis [STAT3 inhibits ACSL4, ACSL4 promotes Ferroptosis; validated; PMID 28972104] Upregulated in ferroptosis resistant cells. Inhibition increases ferroptosis [STAT3 inhibits Ferroptosis; validated; PMID 30811078] STAT3 Overexpression Upregulates SLC7A11 and Ameliorates OGD/R-Induced MLE12 Ferroptosis [STAT3 promotes SLC7A11, SLC7A11 promotes Cystine, Cystine promotes GSH, GSH promotes GPX4, GPX4 inhibits Lipid ROS, Lipid ROS promotes Ferroptosis; validated; PMID 33014271] Our finding reveals that STAT3 acts as a key negative regulator of ferroptosis in gastric cancer through a multi-pronged mechanism and provides a new therapeutic strategy for advanced gastric cancer and chemotherapy resistance [STAT3 promotes GPX4, GPX4 inhibits Ferroptosis, STAT3 promotes SLC7A11, SLC7A11 inhibits Ferroptosis, STAT3 promotes FTH1, FTH1 inhibits Ferroptosis; validated; PMID 35483272] -> STAT3
PML expression turned cells highly resistant to ferroptosis [PML inhibits Ferroptosis; validated; PMID 29081404] -> PML
Necessary and sufficient to protect cardiomyocyte cells against ferroptotic cell death. mTOR overexpression suppressed ferroptotic cell death, whereas mTOR deletion exaggerated cell death [MTOR inhibits Ferroptosis; validated; PMID 29127238] MTOR inhibitor induces GPX4 protein degradation. Interplay between MTOR and GPX4 signaling modulates autophagy dependent ferroptotic cancer cell death [MTOR promotes GPX4, GPX4 inhibits Ferroptosis; deduced; PMID 32457486] mTORC1 inhibition sensitizes cancer cells or tumors to ferroptosis [MTOR inhibits Ferroptosis; deduced; PMID 33707434] mTORC2 ablation induces ferroptosis in memory CD4+ T cells [MTOR inhibits GSK3B, GSK3B inhibits GPX4, GPX4 inhibits Ferroptosis; deduced; PMID 34949833] Collectively, these results indicate that mTORC1 attenuates ferroptosis by maintaining intracellular GPX4 activity and blocking lipid peroxidation [MTOR promotes GPX4, GPX4 inhibits Ferroptosis; validated; PMID 36722887] Finally, blocking Pten or activating mTOR also prevented the I/R-induced ferroptosis (Figure 5H,I) and tissue injury (Figure 5J–M) in the murine liver [MTOR promotes Srebp1, Srebp1 promotes Me1, Me1 inhibits Ferroptosis; validated; PMID 36840630] -> MTOR
Suppression of NFS1 cooperates with inhibition of cysteine transport to trigger ferroptosis in vitro and slow tumour growth. Suppression of NFS1 predisposes cancer cells to ferroptosis [NFS1 inhibits TFRC, TFRC promotes Ferroptosis; validated; PMID 29168506] CRC cells in which NFS1 suppression synergized with oxaliplatin treatment underwent PANoptosis, including apoptosis, necroptosis, pyroptosis, and ferroptosis. NFS1 prevents PANoptosis under oxaliplatin treatment depending on its phosphorylation level at S293 [NFS1 inhibits Ferroptosis; validated; PMID 35221331] NFS1 inhibits ferroptosis in gastric cancer by regulating the STAT3 pathway [NFS1 promotes STAT3, STAT3 inhibits Ferroptosis; validated; PMID 39254861] -> NFS1
Delta Np63 alpha can inhibit ferroptosis independent of p53. Overexpression protects cells from ferroptosis-inducing agents [TP63 inhibits Ferroptosis; validated; PMID 29212036] TP63 transcriptionally regulates SLC7A5 to suppress ferroptosis in head and neck squamous cell carcinoma [TP63 promotes SLC7A5, SLC7A5 inhibits Ferroptosis; validated; PMID 39234254] -> TP63
Required to to suppress ferroptosis [CDKN1A promotes GSH, GSH inhibits Lipid ROS, Lipid ROS promotes Ferroptosis; validated; PMID 29346757] While this study was performed in cancer cell lines, our results support the potential of p21 to aid in maintenance of healthy tissues by blocking the damage incurred due to ferroptosis [(p21/CDK2) inhibits Ferroptosis; predicted; PMID 32979260] P21 deficiency sensitized chondrocytes to ferroptosis, which was associated with the accumulation of lipid peroxides [CDKN1A promotes GPX4, GPX4 inhibits Ferroptosis; validated; PMID 38176476] -> CDKN1A
Suppresses ferroptosis both in vitro and in vivo [MIR137 inhibits SLC1A5, SLC1A5 promotes Glutaminolysis, Glutaminolysis promotes Lipid ROS, Lipid ROS promotes Ferroptosis; validated; PMID 29348676] -> MIR137
